Organism: Caenorhabditis elegans
Source: WormBase anatomy annotations

Genes expressed here (1):
- plx-2 (Plexin-2): WBPaper00040551

Structure: P5/6R
Postembryonic blast cells for ventral cord motorneurons, ventral hypodermis, vulva, male preanal ganglion; ventral hypodermis in L1
Identifier: WBbt:0004415
Parent terms: is a ventral cord blast cell
